Organism: Arabidopsis thaliana
Source: Gene Ontology annotations
Aspect: biological process
Evidence codes: IBA biological aspect of ancestor; IEA electronic annotation

Genes annotated directly (1):
- AT5G10070 (RNase L inhibitor protein-like protein): involved in, IBA; IEA

Genes annotated directly: involved in, IBA (7):
- AT3G19440 (Pseudouridine synthase family protein)
- AT4G21770 (Pseudouridine synthase family protein)
- AT1G56345 (Pseudouridine synthase family protein)
- AT1G76050 (Pseudouridine synthase family protein)
- AT1G78910 (Pseudouridine synthase family protein)
- AT3G52260 (Pseudouridine synthase family protein)
- AT5G51140 (Pseudouridine synthase family protein)

GO term: enzyme-directed rRNA pseudouridine synthesis
The intramolecular conversion of uridine to pseudouridine during ribosome biogenesis where the enzyme specifies the site that becomes pseudouridylated without using a guide RNA.
Identifier: GO:0000455
Parent terms: is a rRNA pseudouridine synthesis
